Organism: Drosophila melanogaster
Source: FlyEnrichr library GO Biological Process GeneRIF
Set type: genes linked to the term through PubMed papers that mention both

Genes (13):
- CycD (Cyclin D)
- asun (asunder)
- Alk (Anaplastic lymphoma kinase)
- Mip (Myoinhibiting peptide precursor)
- crb (crumbs)
- RNaseZ (Ribonuclease Z)
- SPR (Sex peptide receptor)
- Cad96Ca (Cadherin 96Ca)
- Akh (Adipokinetic hormone)
- lmd (lame duck)
- dsx (doublesex)
- 32251
- jeb (jelly belly)

Gene list: signal peptide processing (GO:0006465)
